MYO3A (myosin IIIA)
Homo sapiens, KEA3, PhosphoNetworks.rawKSI library

Content: substrates found on protein microarrays (PhosphoNetworks)

Substrates (79):
- WWP1 (WW domain containing E3 ubiquitin protein ligase 1)
- PPP1R13L (protein phosphatase 1 regulatory subunit 13 like)
- FGR (FGR proto-oncogene, Src family tyrosine kinase)
- PRKD2 (protein kinase D2)
- RUNX1T1 (RUNX1 partner transcriptional co-repressor 1)
- TAF6 (TATA-box binding protein associated factor 6)
- RCHY1 (ring finger and CHY zinc finger domain containing 1)
- ERCC6L (ERCC excision repair 6 like DNA helicase)
- SLC4A1AP (solute carrier family 4 member 1 adaptor protein)
- NOL7 (nucleolar protein 7)
- NELFA (negative elongation factor complex member A)
- SMYD5 (SMYD family member 5)
- PDS5A (PDS5 cohesin associated factor A)
- NFATC4 (nuclear factor of activated T cells 4)
- NUP107 (nucleoporin 107)
- POGK (pogo transposable element derived with KRAB domain)
- PAGE4 (PAGE family member 4)
- NACC2 (NACC family member 2)
- ZSCAN20 (zinc finger and SCAN domain containing 20)
- ZDHHC11 (zDHHC palmitoyltransferase 11)
- C6orf141 (chromosome 6 open reading frame 141)
- CHGB (chromogranin B)
- TERF2IP (TERF2 interacting protein)
- CSRP3 (cysteine and glycine rich protein 3)
- EXOSC7 (exosome component 7)
- OTUD7B (OTU deubiquitinase 7B)
- ZNF496 (zinc finger protein 496)
- VAMP3 (vesicle associated membrane protein 3)
- CLK3 (CDC like kinase 3)
- NUP133 (nucleoporin 133)
- MAPK7 (mitogen-activated protein kinase 7)
- KLHDC4 (kelch domain containing 4)
- UHMK1 (U2AF homology motif kinase 1)
- SSBP4 (single stranded DNA binding protein 4)
- CRY1 (cryptochrome circadian regulator 1)
- EIF4B (eukaryotic translation initiation factor 4B)
- SQSTM1 (sequestosome 1)
- MAGEA12 (MAGE family member A12)
- PHKG2 (phosphorylase kinase catalytic subunit gamma 2)
- CAMKK1 (calcium/calmodulin dependent protein kinase kinase 1)
- ARHGAP20 (Rho GTPase activating protein 20)
- CCDC97 (coiled-coil domain containing 97)
- RET (ret proto-oncogene)
- MLX (MAX dimerization protein MLX)
- MDM4 (MDM4 regulator of p53)
- PMS2P3 (PMS1 homolog 2, mismatch repair system component pseudogene 3)
- HSFY1 (heat shock transcription factor Y-linked 1)
- RELL2 (RELT like 2)
- NEUROD1 (neuronal differentiation 1)
- CBX1 (chromobox 1)
- MBNL3 (muscleblind like splicing regulator 3)
- HES1 (hes family bHLH transcription factor 1)
- SSX4 (SSX family member 4)
- LIG1 (DNA ligase 1)
- MAPK12 (mitogen-activated protein kinase 12)
- FAM193B (family with sequence similarity 193 member B)
- TCEAL6 (transcription elongation factor A like 6)
- ZYX (zyxin)
- HIRIP3 (HIRA interacting protein 3)
- RBM17 (RNA binding motif protein 17)
- SHC3 (SHC adaptor protein 3)
- MAGEA9 (MAGE family member A9)
- ZNF502 (zinc finger protein 502)
- PUM1 (pumilio RNA binding family member 1)
- ABI2 (abl interactor 2)
- HLCS (holocarboxylase synthetase)
- MXD1 (MAX dimerization protein 1)
- ZCCHC8 (zinc finger CCHC-type containing 8)
- CHEK1 (checkpoint kinase 1)
- WDR45B (WD repeat domain 45B)
- MYRF (myelin regulatory factor)
- MDFI (MyoD family inhibitor)
- DSE (dermatan sulfate epimerase)
- BCL3 (BCL3 transcription coactivator)
- PINX1 (PIN2 (TERF1) interacting telomerase inhibitor 1)
- EIF4A2 (eukaryotic translation initiation factor 4A2)
- FOXN3 (forkhead box N3)
- NOC2L (NOC2 like nucleolar associated transcriptional repressor)
- CD99L2 (CD99 molecule like 2)
